Organism: Mus musculus
Source: MSigDB 2026.2.Mm, Mammalian Phenotype Ontology

Members (72):
Slamf7 Rab27a Tyrobp H2-M3 Klrk1 Elf4 Map3k8 Prkdc Prf1 Rnf19b Ifng Ikzf1 Il12b Ncr1 Snrnp40 Clnk Prdx1 Cd244a 1700016L21Rik Tbx21 Fcer1g Cd44 Lrba Rac2 Cd247
Lmbr1l Ifnar2 Ticam1 Lyst Sh2d1a Itgal Dtnbp1 Fcgr3 Gm36723 Vav1 Il2rg Stat5b Klre1 Nfil3 Ifnar1 Il15ra Rag2 Gzmb Stat1 Klra1 Foxq1 Il12a Il15 Il18 Stx11
Hcst Tlr9 Lcp2 Ets1 Rhbdd3 Gfi1 Rag1 Kctd9 Itgb2 Il21r Sh2d1b1 Cd226 Sh2d1b2 Stat5a Il18r1 Tnfsf10 Inpp5d Ltbr Irf1 Plcg2 Il2 Cebpg

Gene list: MP_ABNORMAL_NATURAL_KILLER_CELL_MEDIATED_CYTOTOXICITY
any anomaly in the process of directed killing of a target cell by a natural killer cell through the release of granules containing cytotoxic mediators or through the engagement of death receptors
Exact source: MP:0011719
